GOLGA6A (Homo sapiens): relations recorded in MSigDB transcription factor motif sets

GOLGA6A has its expression controlled by IL10; MEIS1; PDX1; SP1; TGIF1.